# Viremia

Organism: Homo sapiens
Source: Human Phenotype Ontology gene annotations

The presence of virus in the blood.

Genes with this phenotype in their diseases (1):
- IRF4 (interferon regulatory factor 4): immunodeficiency 131 (OMIM:621097, 1/1)

Further genes annotated to more specific terms (23):
- TNFRSF9 (TNF receptor superfamily member 9)
- PRKCD (protein kinase C delta)
- DEF6 (DEF6 guanine nucleotide exchange factor)
- PGM3 (phosphoglucomutase 3)
- PIK3R1 (phosphoinositide-3-kinase regulatory subunit 1)
- FLT3LG (fms related receptor tyrosine kinase 3 ligand)
- MAGT1 (magnesium transporter 1)
- TET2 (tet methylcytosine dioxygenase 2)
- CD27 (CD27 molecule)
- PIK3CD (phosphatidylinositol-4,5-bisphosphate 3-kinase catalytic subunit delta)
- ITK (IL2 inducible T cell kinase)
- IKZF3 (IKAROS family zinc finger 3)
- STK4 (serine/threonine kinase 4)
- TRAC (T cell receptor alpha constant)
- REL (REL proto-oncogene, NF-kB subunit)
- ITPR3 (inositol 1,4,5-trisphosphate receptor type 3)
- IL27RA (interleukin 27 receptor subunit alpha)
- IL2RB (interleukin 2 receptor subunit beta)
- CD28 (CD28 molecule)
- CTPS1 (CTP synthase 1)
- TOM1 (target of myb1 membrane trafficking protein)
- TPP2 (tripeptidyl peptidase 2)
- LAT (linker for activation of T cells)

Identifier: HP:0020071
Parent terms: is a Bloodstream infectious agent
Child terms with annotated genes: Persistent viremia (24)
